Organism: Mus musculus
Source: Mouse Genome Informatics, Mammalian Phenotype annotations of single-gene genotypes

Genes whose perturbation gives this phenotype (11):
- Dlx5 (distal-less homeobox 5): Dlx5<tm1Jlr>/Dlx5<tm1Jlr> PMID:10433912; Dlx5/Dlx6<tm1Levi>/Dlx5/Dlx6<tm1Levi> PMID:12434331
- Dlx6 (distal-less homeobox 6): Dlx5/Dlx6<tm1Levi>/Dlx5/Dlx6<tm1Levi> PMID:12434331
- Gsc (goosecoid homeobox): Gsc<tm1Pgr>/Gsc<tm1Pgr> PMID:7555718
- Irf6 (interferon regulatory factor 6): Irf6<Gt(OST398253)Lex>/Irf6<Gt(OST398253)Lex> PMID:17041601
- Ror2 (receptor tyrosine kinase-like orphan receptor 2): Ror2<tm1Ymi>/Ror2<tm1Ymi> PMID:14745966
- Rspo2 (R-spondin 2): Rspo2<tm1Nuv>/Rspo2<tm1Nuv> PMID:21237142
- Slc10a7 (solute carrier family 10 (sodium/bile acid cotransporter family), member 7): Slc10a7<tm1a(EUCOMM)Hmgu>/Slc10a7<tm1a(EUCOMM)Hmgu> PMID:30082715
- Tbx15 (T-box 15): Tbx15<de-H>/Tbx15<de-H> PMID:15728667
- Trps1 (transcriptional repressor GATA binding 1): Trps1<tm1.1Shiv>/Trps1<tm1.1Shiv> PMID:31130868
- Wdr19 (WD repeat domain 19): Wdr19<twto>/Wdr19<twto> PMID:22228095
- Zeb1 (zinc finger E-box binding homeobox 1): Zeb1<tm2Yhi>/Zeb1<tm2Yhi> PMID:9389660

Further genes annotated to more specific terms (4):
Chrd, Ctsk, Hhat, Tgfb2

Phenotype: abnormal mandibular angle morphology
any structural anomaly of the portion of the mandible where the body of the mandible (horizontal portion) and the rami (perpendicular portions) meet; these normally unite nearly at right angles
Identifier: MP:0004596
Synonyms: abnormal angular process of the mandible morphology; abnormal gonial angle morphology; abnormal mandible angular process morphology
Parent terms: is a abnormal mandible morphology
Child terms with annotated genes: absent mandibular angle (4)
